Nucleoid
Homo sapiens, Harmonizome dataset COMPARTMENTS Text-mining Protein Localization Evidence Scores 2025

The region of a virus, bacterial cell, mitochondrion or chloroplast to which the nucleic acid is confined. (Gene Ontology, GO_0009295)

Link: http://amigo.geneontology.org/amigo/term/GO:0009295
Set type: cellular component
Association: protein-cellular component associations from automated text-mining of biomedical literature
Measurement: association by text-mining

Genes (1000):
TFAM PPARGC1A POLGARF PTGS1 CYCS MFN2 TWNK PINK1 CGAS NRF1 DNM1L MFN1 IL1B SIRT1 COX4I1 TP53 POLRMT FIS1 TLR9 IL6 SSBP1 OGG1 VDAC1 TFB2M INS
PRKN TOMM20 SIRT3 TNF SOD2 CASP1 UCN MTOR GAPDH AKT1 DGUOK PPARGC1B PPARG IL18 CASP3 BCL2 TFB1M FBF1 KRT76 CS HIF1A RAD51 SDHA RRM2B NDUFB8
GPX3 BAX GPX2 MFF GPX7 GPX6 GPX5 GPX8 DNAH8 FAM20C ESRRA TLR4 UCP2 IRF3 HMGB1 TGFB1 UQCRC2 NFE2L2 AIM2 HVCN1 IFNG TRIM21 COX4I2 ACO2 CLPP
BNIP3 MTERF1 MYC TBK1 CD4 LONP1 MPV17 PIK3CA CD8A PPARA IL10 HSPA4 NFKB1 SDHB PIK3CG SURF1 CLSTN1 PIK3CB UCP1 HMOX1 MGME1 RPS3 GSDMD CCL2 ATM
IFNB1 APOE NDUFV1 CXCL8 IL1A BECN1 SNCA MAVS B2M NDUFS4 FOXO3 PARK7 FUNDC1 APP BNIP3L IGF1 PTEN SOD1 LRPPRC HSPA9 MPO IDH2 STAT3 SUCLA2 DENR
ACO1 NDUFA9 TK2 CASP9 PPIF JUN APEX1 COX10 TERT UQCRFS1 NDUFS3 PARP1 SLC25A4 UNG PKM GJB2 FGF21 PNPT1 IMMT RIGI DNMT1 MIEF2 CKM IDH1 SQSTM1
ATG5 KEAP1 SCO2 CKMT2 DNA2 TOMM40 NDUFS1 GSR PCNA CYBB CKMT1B HSPD1 CKB TLR2 BCL2L1 ENDOG NOX4 ULK1 OMA1 CDKN2A SPG7 HSP90AA1 SUPV3L1 ATP5F1A FXN
CREB1 MYD88 IFNA1 UCP3 HSP90AB1 ATG7 ADIPOQ SLC2A1 LRIG3 MAP1LC3B LEP TBL1X TEFM ANXA5 MIURF YME1L1 MCU SP2 PIF1 CD36 SUCLG1 COX5B LRRK2 FOXO1 LDHA
XDH SLC2A4 FEN1 TXNIP RAG1 GABPB1 ATP5F1B CASP8 ESR1 SLC26A4 TLR3 BDNF IL4 H3-4 PRTN3 H3-7 NDUFS2 STING1 GPT MAF H3-5 NEIL1 TBX1 MTERF3 H3C13
MUTYH BRCA1 NTHL1 CXCL10 COX5A PARL CTNNB1 EXOG PHB2 DARS2 PRIMPOL EPRS1 PRDX3 HOOK2 COX15 MMP9 IFIH1 GSK3B ACE POLR1A TOMM70 EGFR AFG3L2 SCARB1 SCARB2
GPX4 ELP6 MRPS7 MAPK3 COX8A NLRC4 OPTN PIK3C3 MYH14 FBXL4 HSPE1 TLR7 RHOT1 NDUFS7 IL2 TOP1MT CD274 NDUFS8 ATF5 SDHD SDHC PPARD HTRA2 SIRT2 NDUFA1
ICAM1 STK11 TARDBP EXO1 PHB1 CPT1A NLRP1 CMPK2 PTGS2 DNMT3A PDK4 RIPK3 CYP2E1 NKRF CCL5 DHODH EGF SIRT6 CSF2 MLKL GDF15 APAF1 NDUFV2 OPA3 PTPRC
XRCC1 RO60 TOMM22 ELAC2 UQCRC1 STAT1 SREBF1 CLPX RIPK1 SRC CFAP410 NQO1 SIRT5 SOX2 ELANE MAPT SIRT4 COX7A1 ACOX1 KCTD11 PRORP FN1 POU5F1 GCG SLIRP
H6PD PADI4 NAMPT ITGAM WRN MTERF4 BCS1L PYCARD MTO1 TUFM INSR PRKACB PRKACG LINS1 RPS6KB1 AGER TACO1 IRS1 PGAM5 DNM1 PRKDC RPS2 MCAT CALCOCO2 TRMT10C
BRCA2 TXN2 ERAL1 POTEF COXFA4 DIABLO TMEM70 EIF2AK2 ATAD3A MTPAP IFI16 RAD52 CD44 UBL4A MUL1 ERBB2 SRY CHCHD4 MAOB COX6A1 CHCHD10 TFEB NOX1 ACADM HBB
SNRNP70 APTX IL13 SLCO6A1 MTERF2 CDPF1 BRAF CPT2 IRF7 MCL1 OXA1L PSEN1 RAD50 SIRT7 HSPA5 EPAS1 IL33 COX6B1 NDUFA5 GLB1 MAOA VCAM1 NDUFA13 FPR1 CCNI
REPIN1 CPT1B ADCY10 CTSB FASLG NANOG FOXP3 COX11 MYH6 ACLY PRDM16 CXCL1 CD63 IFNAR1 GBE1 H2AX DUOX1 RECQL4 HDAC9 LARS2 PDHA1 CENPB YARS2 GRSF1 DNMT3B
CCND1 WFS1 GTPBP3 KLF4 EDN1 XRCC6 AGO2 DICER1 SPI1 ADI1 SCO1 GJB3 CD9 FASTKD2 EIF2AK3 DNTT DNAJC30 MARCHF5 H2AC19 ATP5MC1 H2BC21 XBP1 ATG12 BCL2L11 H2AC20
HPRT1 TOP1 ERCC1 CD300C EEF1A1 PIWIL1 PFKM ATP5IF1 PIWIL4 CD38 AARS2 NUDT1 DNAJC2 CHEK1 CALM3 COX6A2 PGK1 CPT1C PUS1 CD34 CIDEA TCHP GABARAPL1 NDUFB6 TIMM17A
NEK7 MRPL12 NDUFAF1 NDUFA10 MSTN ERN1 EXOSC10 CXCR4 ZFY MAPK8 CD81 NDUFS6 CCL3 NDUFB11 ACAD9 ESR2 TBP TET2 ALDH2 MAP3K5 CTLA4 CALML3 CALML6 CALML5 AARS1
CALML4 UQCRB DHX58 NEIL2 NDUFAF5 MDM2 CD68 SLC2A3 GSDMA SERPINE1 TNFRSF1A MC1R CCR2 OGDH ATPAF2 ATP5PO ACE2 HSD17B10 NFE2 COQ2 CXCL12 TP53BP1 ATG16L1 ITPR1 COQ8A
KIT GLRX ATF4 ESRRG NDUFAF2 SHMT2 TINAGL1 CLPB LOX IL1R1 TRAF6 ERVW-1 FOS DNAJB1 YY1 ACADL CD19 GABARAPL2 MTR ATF6 LOC124905743 XPA GLIS3 TDP1 MMP2
TIGAR ERCC2 CD86 NABP2 PFKFB3 CHCHD2 UQCC2 CALR COX6C TIMM44 TH TLR8 LOC102724560 NSUN4 BACE1 RPS10 IRF1 SERPINA2 TNFSF10 CSF3 MRPS22 COQ7 MTIF3 TOP2B PECAM1
CDK1 TXNRD2 TK1 SLC25A6 FUS PDSS2 XRCC5 RPA3 MDH2 FBXO32 MT1E GFER PPIG MTRF1L ITPR3 COQ9 PNKP FCGR3B GADD45GIP1 DDIT3 BCL2L13 JAK2 PNPLA2 LCN2 TET1
TFRC FAM107B AGK DUOX2 EIF2S1 MATK NUCB1 FNDC5 F3 NGF GFAP PAICS NLRP6 ZNF746 IL5 EEF1A2 HMGCR GCLC TREX1 P2RX7 COX14 IGF2 TIMM50 CHD7 RPTOR
MAP1LC3A MRM2 USP30 NR3C1 C3 DHFR SAMM50 COL1A1 LPL ATP13A2 NFKBIA TSC2 ATAD3B CTSS COX7C IDO1 MYOD1 POLI TOP2A ERV3-1 ERVFRD-1 VWF ATP4A LAMP1 EP300
GFM1 H1-0 TSG101 ITGAX GLS2 GJA1 ISG15 SLC25A5 MB LMNB1 COX7B TMEM126A POMC NUBPL GZMB IGF1R TPI1 ATP12A HSPA8 MAP1S RPS19 HADHA JAG2 SMAD3 MICU1
HAP1 CDK4 SSB ECSIT PANX1 ALPG ACADVL ETFDH GDAP1 NDUFA2 LTF NPPA PSEN2 CD47 FZR1 ENO1 MTHFR GABPA ELAVL1 TIMP1 MECP2 OCA2 PDCD1 CD28 SESN2
PTCD3 AMH NBR1 MRC1 MLH1 MMUT MEFV APOB NFE2L1 KL NDUFB3 GSDME MTFMT UQCRQ TSFM MYH7 ALPL GSTP1 LIPE POLG2 GSTM1 NDUFAF4 CD40 HDAC1 CCL4
ALPP CCR5 RAG2 SLC6A3 FABP4 NDUFAF6 HAVCR2 CCN2 THY1 PRDX1 ZBP1 PTCD1 COQ4 XIAP NOD2 VARS1 MMP3 SSBP3 MSH2 HSPA1B CDK2 CD80 NDUFA12 CDA FOXRED1
DNAJC19 FGF7 MAP1B KAT2B NNT NCF1 ATP5MC3 FADD MYOG PDSS1 DNAJA3 CASP7 IKBKB IFIT1 ADRB3 TYMS COX17 MTIF2 LGALS4 CAMK4 NDUFB10 NDUFB9 GABARAP PPRC1 SERPINA1
CTCF ATP5PF CTSG ABL1 ECHS1 TRNT1 BIRC5 TREM2 CXCL9 IFNA17 DROSHA MAP4K2 NLRX1 FGF4 MDFIC SELE OTC HSPB3 EIF2AK4 COX7A2 YBX1 CRYZ ANOS1 BAK1 SLC5A2
MMP1 FGF8 ACHE REL COA6 TOP3A RARS2 CHCHD3 INF2 FGF5 CD163 CSF1 PDK2 STN1 ATP5F1E G6PC1 TSPO KDR FGF9 RPLP0 IRAK1 ALKBH1 SAMHD1 TLR1 RELA
RBP3 RYR2 NDUFC2 AIF1 CEBPA ISCU EPCAM RB1CC1 RPL5 FGF10 SLC1A5 STUB1 IL15 PSMD5 CAV1 TMC6 IFNA2 POLL SOX9 AMBRA1 PROM1 LONP2 KAT2A TERF1 VARS2
LETM1 CLU PMAIP1 MX1 MSH6 BMAL1 SLC7A1 FMR1 MTRF1 SMAD2 RPS11 TRIM63 RMND1 LMNA SCAI RHOT2 ATG13 CD5 DPP4 GRPEL1 METTL4 NDUFB5 COQ6 TMEM126B PPIA
MTHFD2 FGF17 TLR5 SERAC1 NOTCH1 FGF18 ACACA LDLR CD40LG FASTK NDUFA11 FGF16 HLA-DRB1 NT5E FGF20 GCLM RPS13 ATG3 ATP5F1D SCD FGF3 E2F1 TNFRSF25 MTG2 RETNLB
FARS2 TFPI NDUFA8 GNPDA1 FGF6 HPGDS DARS1 EGR1 TAC4 DIO2 FGF22 SLC8B1 RPL32 HDAC3 NR4A1 ADAR CP MRM3 DCK ARG2 ATF3 NLRP12 VCP CCNL2 RYR1
PCK2 ERLN NFYB EIF4EBP1 LAMP2 ZNF395 KARS1 RRM2 DR1 SLC19A3 CYBA DDX28 HSPB1 EGLN1 SLC16A3 ENG SREBF2 SLC16A4 ATG14 TXNRD1 GOT2 GATA4 FOXO4 TTR GPT2
TIMMDC1 NEIL3 UQCR10 DNASE1 NDUFA6 HNF1A TDG MRPS5 CYP19A1 PPID JAK1 H4C7 RETN EZH2 CXCL2 GBA1 DNASE2 ACSL4 UQCR11 ACSS1 ERCC3 MIA3 SNAI1 HADHB COQ8B
FTO NDUFB1 NOX5 ATRX HAVCR1 RPS14 SLC45A2 CYP1A1 MTG1 NPPB BBC3 GLUL TIMM8A CCNB1 CEBPB IL3 AKT2 MTFP1 GJB6 AKR1B1 TRIM26 PRDX2 SOD3 DTYMK SLC7A11
